# JAK3 (Janus kinase 3)

Organism: Homo sapiens
Source: PTMsigDB
Category: kinase substrate sites from in vitro kinase-to-phosphosite screens

Substrates and sites (89):
- DYNC1LI2 (dynein cytoplasmic 1 light intermediate chain 2): Y107
- LTV1 (LTV1 ribosome biogenesis factor): Y301
- SND1 (staphylococcal nuclease and tudor domain containing 1): Y109
- ACTN1 (actinin alpha 1): Y511; Y12
- FDFT1 (farnesyl-diphosphate farnesyltransferase 1): Y177
- CAST (calpastatin): Y701
- EMD (emerin): Y161; Y167; Y94
- BCLAF1 (BCL2 associated transcription factor 1): Y509
- PDLIM1 (PDZ and LIM domain 1): Y321
- WARS1 (tryptophanyl-tRNA synthetase 1): Y316
- RPSA (ribosomal protein SA): Y156
- DAB2 (DAB adaptor protein 2): Y321
- ANKHD1 (ankyrin repeat and KH domain containing 1): Y1269
- SLC39A10 (solute carrier family 39 member 10): Y596
- ANP32A (acidic nuclear phosphoprotein 32 family member A): Y148
- TPD52L2 (TPD52 like 2): Y106
- ACTR3 (actin related protein 3): Y16
- SPTBN1 (spectrin beta, non-erythrocytic 1): Y2039
- RBM3 (RNA binding motif protein 3): Y117; Y125
- EEF1A2 (eukaryotic translation elongation factor 1 alpha 2): Y29
- SLC38A2 (solute carrier family 38 member 2): Y28
- EIF3C (eukaryotic translation initiation factor 3 subunit C): Y884
- ABLIM1 (actin binding LIM protein 1): Y123
- MOV10 (Mov10 RNA helicase): Y980
- HNRNPLL (heterogeneous nuclear ribonucleoprotein L like): Y34
- CNBP (CCHC-type zinc finger nucleic acid binding protein): Y68
- KATNB1 (katanin regulatory subunit B1): Y382
- TJP2 (tight junction protein 2): Y1143
- DLG1 (discs large MAGUK scaffold protein 1): Y709
- CTTN (cortactin): Y289; Y141
- RBCK1 (RANBP2-type and C3HC4-type zinc finger containing 1): Y220
- BAIAP2L1 (BAR/IMD domain containing adaptor protein 2 like 1): Y380
- CAMSAP2 (calmodulin regulated spectrin associated protein family member 2): Y634
- CDC5L (cell division cycle 5 like): Y459
- FH (fumarate hydratase): Y448
- TES (testin LIM domain protein): Y117
- PDLIM5 (PDZ and LIM domain 5): Y148
- TRIP4 (thyroid hormone receptor interactor 4): Y345
- CTNND1 (catenin delta 1): Y296; Y302; Y334; Y335
- EML4 (EMAP like 4): Y226
- PSMB5 (proteasome 20S subunit beta 5): Y133
- SERBP1 (SERPINE1 mRNA binding protein 1): Y207
- FAM177A1 (family with sequence similarity 177 member A1): Y139
- UPF1 (UPF1 RNA helicase and ATPase): Y1107
- TPD52 (tumor protein D52): Y96
- DSP (desmoplakin): Y56
- PPP1R2 (protein phosphatase 1 regulatory inhibitor subunit 2): Y148; Y56; Y63
- HSPB1 (heat shock protein family B (small) member 1): Y133; Y23
- MYO1E (myosin IE): Y961
- DNAJC7 (DnaJ heat shock protein family (Hsp40) member C7): Y50
- GEMIN8 (gem nuclear organelle associated protein 8): Y179
- PRRC2C (proline rich coiled-coil 2C): Y1971
- UPF3B (UPF3B regulator of nonsense mediated mRNA decay): Y429
- CEP170 (centrosomal protein 170): Y532
- ARHGAP35 (Rho GTPase activating protein 35): Y1058
- RO60 (Ro60, Y RNA binding protein): Y23
- IST1 (IST1 factor associated with ESCRT-III): Y43
- PDP1 (pyruvate dehydrogenase phosphatase catalytic subunit 1): Y381
- EIF4A3 (eukaryotic translation initiation factor 4A3): Y155
- CTH (cystathionine gamma-lyase): Y60
- SUGT1 (SGT1 assembly cochaperone of MIS12 kinetochore complex): Y245
- POLR2I (RNA polymerase II subunit I): Y111
- GYG1 (glycogenin 1): Y315
- LPP (LIM domain containing preferred translocation partner in lipoma): Y296; Y297
- EEF1AKMT4 (EEF1A lysine methyltransferase 4): Y25
- SPTAN1 (spectrin alpha, non-erythrocytic 1): Y2442
- YTHDF2 (YTH N6-methyladenosine RNA binding protein F2): Y37
- CTNNBL1 (catenin beta like 1): Y9
- CAP1 (cyclase associated actin cytoskeleton regulatory protein 1): Y43
- DHX15 (DEAH-box helicase 15): Y13
- RPRD2 (regulation of nuclear pre-mRNA domain containing 2): Y1053
- NME2 (NME/NM23 nucleoside diphosphate kinase 2): Y167
- DDX20 (DEAD-box helicase 20): Y711
- ZC3HAV1 (zinc finger CCCH-type containing, antiviral 1): Y299
- CHMP5 (charged multivesicular body protein 5): Y94
- HNRNPC (heterogeneous nuclear ribonucleoprotein C): Y113
- SNAP29 (synaptosome associated protein 29): Y44
- IRS2 (insulin receptor substrate 2): Y625; Y632
- PMM2 (phosphomannomutase 2): Y66
- CCDC50 (coiled-coil domain containing 50): Y146
- TJP1 (tight junction protein 1): Y1281; Y1111; Y1274; Y1275
- RPL23A (ribosomal protein L23a): Y74
- TKT (transketolase): Y4
- STX4 (syntaxin 4): Y113
- COPB2 (coat protein complex I subunit beta 2): Y765
- CCDC124 (coiled-coil domain containing 124): Y38
- HNRNPA2B1 (heterogeneous nuclear ribonucleoprotein A2/B1): Y131; Y247
- CCDC86 (coiled-coil domain containing 86): Y109
- SCYL1 (SCY1 like pseudokinase 1): Y624
